MEK kinase kinase 3 (MAP4K3)
Therapeutic Target Database, literature-reported target

Gene: MAP4K3
Synonyms: RAB8IPL1; Mitogen-activated protein kinase kinase kinase kinase 3; MEKKK 3; MAPK/ERK kinase kinase kinase 3; Germinal center kinase-related protein kinase; GLK
Class: Kinase
EC number: EC 2.7.11.1
Function: Appears to act upstream of the JUN N-terminal pathway. May play a role in the response to environmental stress.

Drugs by highest clinical status
Investigative: PMID22765894C8h (inhibitor)
